Organism: Homo sapiens
Source: Harmonizome dataset GeneSigDB Published Gene Signatures
Set type: PubMedID
Association: gene-PubMedID associations by PubMedID of publication reporting gene signature
Measurement: association by data aggregation

Genes (722):
AAMDC, AASDH, ABCB8, ABCG1, ACAA2, ACADL, ACAP1, ACCS, ACOT2, ACP2, ACP3, ACSL1, ACSL4, ACTR2, ADCY6, ADH7, ADI1, AFG3L1P, AFMID, AGFG2, AGGF1, AGPAT4, AHRR, AKAP10, AKR1B10,
AKT1S1, ALG3, AMPD3, ANGPTL4, ANKRD1, ANKRD17, ANKRD52, ANP32A, ANXA9, AP1S1, AP2S1, AP5Z1, APOA2, APOBEC1, APOBR, APP, ARAP3, ARFRP1, ARHGAP23, ARHGAP29, ARHGAP8, ARHGEF28, ARL14EP, ARL2, ARL5A,
ARL6IP5, ARMC9, ARSK, ASPH, ATG16L1, ATG7, ATIC, ATMIN, ATP11B, ATXN2L, AUP1, AURKAIP1, AZIN2, B3GLCT, BARD1, BBS10, BDH2, BLVRA, BMP6, BPNT1, BRICD5, BRPF1, BTD, BTG1, C2orf68,
C3orf70, C6orf120, CA11, CALD1, CAMK2D, CAMK2G, CAMLG, CAPZB, CARS1, CASP4, CASP6, CASP7, CAVIN1, CCDC134, CCDC97, CCL7, CD68, CDC34, CDC42EP2, CDC45, CDC50A, CDK12, CDK16, CDK9, CDKN1A,
CEBPA, CELA3B, CELF1, CENPM, CEP131, CEP41, CEP97, CFAP69, CHD1, CHERP, CHKB, CHMP4B, CHST12, CKS1B, CLASP1, CLEC4D, CLPTM1, CLU, CMBL, CMTM4, CMTM7, CNIH1, CNOT11, COASY, COL23A1,
COL7A1, COMMD10, COPRS, COPS7B, COPZ1, COX6A1, CPSF2, CPSF7, CRIPT, CRTAM, CRTAP, CRYAB, CSNK1G2, CSNK2A1, CSRP2, CTDP1, CTPS1, CTPS2, CTSA, CWF19L2, CXCL2, CYB5R3, CYP26B1, CZIB, DALRD3,
DAPK3, DBI, DCP2, DCTN3, DDOST, DDR2, DDX19B, DDX39B, DECR1, DEDD, DENND2A, DHRS7, DKK3, DLK2, DNAI4, DNAJC17, DOCK4, DPY30, DRC3, DRP2, DST, DUS3L, DUSP16, E2F2, E2F7,
EBPL, ECI2, EEF2, EFEMP1, EFHC1, EGR2, EIF2B1, EIF4E2, EIF4EBP1, EIF4G2, EIF5, ELAC1, ELAC2, EMD, ENPP2, ENTPD4, ENTR1, EPB41, ESYT1, ESYT2, ETFA, EXOC3, EXOG, EXOSC9, F11R,
FAM131A, FAM13C, FAM168A, FAM241A, FBXL19, FBXL20, FBXL6, FERRY3, FGF21, FKBP11, FN3KRP, FNDC7, FOXA2, FOXJ2, FOXQ1, FOXS1, FST, FTCD, FTH1, FUS, FXR2, FZD2, FZD5, GABRD, GALNT3,
GARRE1, GASK1B, GATD1, GDF15, GEMIN7, GGT1, GINS2, GLT8D1, GMPR2, GNAQ, GNG10, GNG8, GPATCH2, GPC6, GPHN, GPR146, GPR21, GRIP1, GSAP, GSTA2, GSTM1, GSTP1, GSTT1, GSTZ1, GTF3A,
GTF3C4, GTPBP2, GTSE1, H19, H2AJ, H2BC9, H3C1, H4C1, HACD1, HACL2, HADHB, HAS2, HDAC5, HDGFL1, HDLBP, HECTD2, HECW2, HELZ, HEMK2, HID1, HMMR, HMOX1, HNRNPDL, HOXA4, HPSE,
HROB, HS3ST5, HSPA4L, IARS2, ID1, ID3, IFI16, IFT81, IKBKB, IL11, IL4I1, IMMP2L, ING4, INO80C, INSIG2, IQGAP1, IRF2BP1, IST1, ITCH, ITPK1, ITPR3, JAK3, JPT2, KANSL2, KAT2A,
KAT5, KAT6A, KDM4C, KDSR, KHDRBS2, KIF1A, KIF3B, KIFC1, KLF3, KLHL5, KNSTRN, KRTCAP2, LANCL1, LCN8, LDAH, LDLRAD3, LGALS4, LGALS9, LGI2, LIMS2, LLPH, LMNA, LMNB2, LONRF1, LPP,
LRP12, LRRC45, LRRC56, LRRFIP2, LSP1, LUC7L, LY9, LYPLA1, LYSMD4, LZTR1, MAD1L1, MAP3K5, MAP7D1, MAPK8, MARCHF6, MAT2A, MATCAP2, MBTPS2, MCM5, MCM6, ME2, MED8, METTL16, METTL27, MFAP3,
MGAT4B, MGAT5, MGMT, MGST2, MGST3, MICAL2, MID1IP1, MKKS, MLEC, MMP10, MMP13, MOB3A, MOSPD2, MPI, MPPE1, MRE11, MRPL11, MRPL3, MRPL34, MRPL35, MRPL43, MRPL48, MRPL54, MRPS24, MRPS5,
MRRF, MSI2, MSL3B, MSLN, MSN, MTF1, MTHFSD, MTO1, MXRA8, MYBL2, MYG1, NADSYN1, NAGA, NAGPA, NAP1L1, NAPB, NAPRT, NASP, NCK2, NCKAP1L, NCOA1, NCOA2, NCOA3, NDRG1, NDUFA1,
NDUFA12, NDUFA5, NDUFAB1, NDUFS4, NDUFS7, NEIL3, NEK7, NEK9, NELFB, NFKBIL1, NID1, NIFK, NME1, NOD1, NQO2, NR1H3, NR4A2, NRN1, NSA2, NSUN5, NUBP2, NUDT18, NUP88, NXN, NYAP1,
ODF2L, OGDHL, OGT, OSBPL3, OSBPL9, OTUD4, OTX1, OXCT1, P2RX6, P3H2, PACSIN3, PANX1, PAPSS1, PAX6, PAXIP1, PCBP2, PCLAF, PCM1, PCOLCE2, PCSK1N, PCSK4, PCSK6, PDE4A, PDE7A, PDLIM5,
PDZD7, PEG3, PFDN5, PHF12, PHF14, PHLDB2, PIGK, PIGY, PIN1, PITPNC1, PLAAT3, PLAT, PLCH2, PNCK, PNKD, PNPLA3, POLE3, POLR1B, POLR2D, POPDC3, POU6F1, PPA2, PPIL1, PPM1B, PPM1G,
PPP1CB, PPP1R13B, PPP1R9B, PPP3CB, PPP5C, PRDM9, PRELID3B, PREP, PRPF18, PRPF31, PRRC2C, PRSS35, PRSS43P, PSEN2, PSIP1, PSME1, PSMG1, PSPC1, PTEN, PTGIR, PTK7, PTPN12, PTPN2, PTPRM, PUM3,
PWWP2A, PXDC1, QTMAN, RAB39B, RAB3IL1, RAB5A, RAB6A, RAB7A, RAD51AP1, RAI14, RAPGEF2, RASA2, RBBP6, RBM12, RBM25, RBM47, RCCD1, RCN3, RDH16, RDX, RELB, REPIN1, RFC5, RHBDD1, RHBDL2,
RIGI, RIOK2, RMI1, RMND1, RMP64, RNASEH1, RNF114, RNF170, RNF181, RNF8, ROMO1, RPAP1, RPL29, RPL3, RPL37, RPLP2, RPS25, RPS6KA4, RPS6KB1, RTN4IP1, RXYLT1, SACK1F, SALL1, SARAF, SCAP,
SCARB1, SCARB2, SCLY, SDCBP, SEMA3F, SEPHS1, SEPTIN8, SERP1, SERTAD2, SFXN4, SFXN5, SIDT2, SIPA1L2, SLC16A10, SLC18A2, SLC1A4, SLC25A38, SLC45A3, SLC50A1, SLC6A15, SLC6A6, SLIT2, SMARCA4, SMARCD3, SMCHD1,
SMG6, SMOX, SNF8, SNRNP70, SNRPB, SNX12, SOCS4, SON, SPATA7, SPC24, SPC25, SPSB1, SPTLC2, SQSTM1, SRPRB, SRRM1, SRXN1, SS18L2, SSBP3, STARD5, STIP1, STK25, STK3, STK36, STRADB,
STX17, STX6, STX8, SUGP2, SUMO1, SUPT4H1, SYNRG, TAB1, TAF5, TARBP2, TARS3, TBC1D10C, TBC1D14, TBC1D24, TCF20, TEAD2, TEKTL1, TERF2, TESK2, TEX264, TFAP2C, TFIP11, THAP11, THNSL1, TIMELESS,
TIMM29, TK1, TKFC, TM2D3, TMED4, TMEM107, TMEM143, TMEM144, TMEM191C, TMEM238, TMEM33, TMEM63A, TMF1, TNFRSF1A, TNFSF13, TNIP1, TNNT1, TOGARAM1, TOR1AIP2, TOR2A, TOR3A, TP53BP1, TPGS1, TPM3, TPPP3,
TRA2B, TSC22D1, TSN, TSPAN31, TTC39A, TTLL1, TTLL12, TTYH3, TUBB, TUT1, TWF2, TXLNB, TXNDC11, TXNRD2, TYMS, UBE2D2, UBE2Q1, UBE3B, UBL5, UBQLN1, UBQLN4, UBXN6, UBXN8, UNC119B, UPF3A,
USF2, USP11, USP14, USP16, USP20, USP25, USP53, VAC14, VAMP3, VAMP8, VEGFC, VEZF1, VMP1, VRK2, VTI1B, WBP2, WDR47, WDR7, WDR77, WIPI1, WLS, WRAP53, WRNIP1, XRN2, YAF2,
YBX1, YBX3, YIF1A, YIPF2, YIPF4, YWHAG, ZBTB24, ZC3HC1, ZCCHC14, ZCCHC17, ZCCHC7, ZDHHC1, ZFAND5, ZNF202, ZNF250, ZNF326, ZNF346, ZNF358, ZNF655, ZNF780A, ZSCAN21, ZXDC

Gene set: 20003503-SuppTable1
Study: PMID:20003503
Link: http://genesigdb.org/genesigdb/signaturedetail.jsp?signatureId=20003503-SuppTable1
